GO term: Atg1/ULK1 kinase complex
Species: Sus scrofa
Database: Gene Ontology annotations
Description: A protein complex consisting of Atg1 (or Atg1 homologs e.g. ULK1, ULK2 in mammals) and Atg13 along with other proteins that regulate its function (e.g. Atg17 in yeast or RB1CC1(FIP200) in mammals). This complex has serine/threonine protein kinase activity and is involved in autophagosome formation.
Identifier: GO:1990316
Synonyms: ATG1 kinase complex; ATG1-ATG13 complex; ATG1/ULK1 signaling complex; Atg1p signalling complex; autophagy-initiation complex; ULK complex
Parent terms: is a serine/threonine protein kinase complex; part of cytoplasm
Aspect: cellular component
Evidence codes: IBA biological aspect of ancestor; IEA electronic annotation

Genes annotated directly (3):
- ATG101 (autophagy related 101): part of, IBA; IEA
- TBC1D5 (TBC1 domain family member 5): colocalizes with, IEA
- RB1CC1 (RB1 inducible coiled-coil 1): part of, IBA; IEA

Genes annotated directly: part of, IEA (4):
ATG13, SMCR8, ULK1, SESN2
